Organism: Homo sapiens
Source: miEAA, miRTarBase mature

microRNAs (5):
- hsa-miR-192-5p
- hsa-miR-215-5p
- hsa-miR-320a-3p
- hsa-miR-34a-5p
- hsa-miR-375-3p

microRNA set: OPA1
